Organism: Homo sapiens
Source: Enrichr library GTEx Tissues V8 2023
Set type: genes expressed above or below average in a tissue or tissue sample
Resource: https://gtexportal.org/home/

Up-regulated or higher (100):
- ACTA2 (actin alpha 2, smooth muscle)
- ACTN4 (actinin alpha 4)
- ADARB1 (adenosine deaminase RNA specific B1)
- ADIRF (adipogenesis regulatory factor)
- ALDH1B1 (aldehyde dehydrogenase 1 family member B1)
- AMIGO2 (adhesion molecule with Ig like domain 2)
- ANGPTL1 (angiopoietin like 1)
- ATL3 (atlastin GTPase 3)
- AVPR1A (arginine vasopressin receptor 1A)
- C11orf96 (chromosome 11 open reading frame 96)
- C1QTNF7 (C1q and TNF related 7)
- CDH6 (cadherin 6)
- CLIC4 (CLIC family member 4)
- CNTN4 (contactin 4)
- COL14A1 (collagen type XIV alpha 1 chain)
- COL18A1 (collagen type XVIII alpha 1 chain)
- CPED1 (cadherin like and PC-esterase domain containing 1)
- CRLF1 (cytokine receptor like factor 1)
- CRTC3 (CREB regulated transcription coactivator 3)
- CSPG4 (chondroitin sulfate proteoglycan 4)
- CSRP1 (cysteine and glycine rich protein 1)
- CSRP2 (cysteine and glycine rich protein 2)
- DACT3 (dishevelled binding antagonist of beta catenin 3)
- DSTN (destrin, actin depolymerizing factor)
- EFHD1 (EF-hand domain family member D1)
- ENDOD1 (endonuclease domain containing 1)
- ENOX2 (ecto-NOX disulfide-thiol exchanger 2)
- ESD (esterase D)
- FBXL3 (F-box and leucine rich repeat protein 3)
- FERMT2 (FERM domain containing kindlin 2)
- FHL5 (four and a half LIM domains 5)
- FOXC1 (forkhead box C1)
- FOXC2 (forkhead box C2)
- FRY (FRY microtubule binding protein)
- HEY2 (hes related family bHLH transcription factor with YRPW motif 2)
- HRCT1 (histidine rich carboxyl terminus 1)
- HTR1B (5-hydroxytryptamine receptor 1B)
- ID2 (inhibitor of DNA binding 2)
- ITGA5 (integrin subunit alpha 5)
- ITPR1 (inositol 1,4,5-trisphosphate receptor type 1)
- JAG1 (jagged canonical Notch ligand 1)
- JAK2 (Janus kinase 2)
- KCNAB1 (potassium voltage-gated channel subfamily A regulatory beta subunit 1)
- KCTD10 (potassium channel tetramerization domain containing 10)
- KLHL26 (kelch like family member 26)
- LMOD1 (leiomodin 1)
- LPP (LIM domain containing preferred translocation partner in lipoma)
- MAP7D3 (MAP7 domain containing 3)
- MBNL1 (muscleblind like splicing regulator 1)
- MCAM (melanoma cell adhesion molecule)
- MSRB3 (methionine sulfoxide reductase B3)
- MTHFD2 (methylenetetrahydrofolate dehydrogenase (NADP+ dependent) 2, methenyltetrahydrofolate cyclohydrolase)
- MUSTN1 (musculoskeletal, embryonic nuclear protein 1)
- MYBL1 (MYB proto-oncogene like 1)
- NKD1 (NKD inhibitor of Wnt signaling pathway 1)
- NOTCH3 (notch receptor 3)
- NTF3 (neurotrophin 3)
- NTRK3 (neurotrophic receptor tyrosine kinase 3)
- P2RX1 (purinergic receptor P2X 1)
- PCSK7 (proprotein convertase subtilisin/kexin type 7)
- PDK3 (pyruvate dehydrogenase kinase 3)
- PITPNB (phosphatidylinositol transfer protein beta)
- PLEKHG3 (pleckstrin homology and RhoGEF domain containing G3)
- PPP1R14A (protein phosphatase 1 regulatory inhibitor subunit 14A)
- PRKG1 (protein kinase cGMP-dependent 1)
- PTK2 (protein tyrosine kinase 2)
- RAB23 (RAB23, member RAS oncogene family)
- RAP1A (RAP1A, member of RAS oncogene family)
- RASL12 (RAS like family 12)
- RASSF3 (Ras association domain family member 3)
- RHOB (ras homolog family member B)
- RNF180 (ring finger protein 180)
- ROCK1 (Rho associated coiled-coil containing protein kinase 1)
- ROR1 (ROR family WNT receptor 1)
- RSU1 (Ras suppressor protein 1)
- SBDS (SBDS ribosome maturation factor)
- SDK1 (sidekick cell adhesion molecule 1)
- SH3BGRL (SH3 domain binding glutamate rich protein like)
- SH3RF3 (SH3 domain containing ring finger 3)
- SMIM10 (small integral membrane protein 10)
- SMURF1 (SMAD specific E3 ubiquitin protein ligase 1)
- SOBP (sine oculis binding protein homolog)
- SORBS1 (sorbin and SH3 domain containing 1)
- SORBS2 (sorbin and SH3 domain containing 2)
- SPOPL (speckle type BTB/POZ protein like)
- SSBP3 (single stranded DNA binding protein 3)
- STS (steroid sulfatase)
- TAGLN (transgelin)
- TASP1 (taspase 1)
- TBX18 (T-box transcription factor 18)
- TBXA2R (thromboxane A2 receptor)
- TGM2 (transglutaminase 2)
- TLN1 (talin 1)
- TMEM181 (transmembrane protein 181)
- TNC (tenascin C)
- TNS1 (tensin 1)
- TRABD2B (TraB domain containing 2B)
- UBA2 (ubiquitin like modifier activating enzyme 2)
- WDR1 (WD repeat domain 1)
- ZFHX3 (zinc finger homeobox 3)

Set: Artery - Tibial Male 20-29
